Organism: Homo sapiens
Source: Harmonizome dataset HMDB Metabolites of Enzymes
Set type: metabolite
Association: protein-metabolite associations by manual literature curation
Measurement: association by literature curation

Genes (108):
AGK, AKAP13, ARAF, ARHGAP29, ARHGAP45, ARHGEF2, ARHGEF28, AWAT1, AWAT2, BRAF, CDC42BPA, CDC42BPB, CDC42BPG, CDIPT, CDS1, CDS2, CEL, CHPT1, CIT, DAGLA, DAGLB, DEF8, DGAT1, DGAT2, DGAT2L6,
DGKA, DGKB, DGKD, DGKE, DGKG, DGKH, DGKI, DGKK, DGKQ, GAL3ST1, GMIP, KSR1, KSR2, LIPC, LIPE, LIPF, LIPG, LPL, MOGAT1, MOGAT2, MOGAT3, MYO9B, PCYT1A, PGS1, PITPNM1,
PLCB1, PLCB2, PLCB3, PLCB4, PLCD1, PLCD3, PLCD4, PLCE1, PLCG1, PLCG2, PLCH1, PLCH2, PLCZ1, PLEKHM1, PLEKHM3, PLPP1, PLPP2, PLPP3, PNLIP, PNLIPRP1, PNLIPRP2, PNLIPRP3, PNPLA2, PNPLA3, PNPLA4,
PRKCA, PRKCB, PRKCD, PRKCE, PRKCG, PRKCH, PRKCI, PRKCQ, PRKCZ, PRKD1, PRKD2, PRKD3, RAF1, RAPGEF2, RASGRP1, RASGRP2, RASGRP4, RASSF1, ROCK1, ROCK2, SGMS1, SGMS2, SLC27A1, STAC3, TNS2,
TRPC3, TRPC6, TRPC7, UNC13A, UNC13B, UNC13C, VAV2, VAV3

Gene set: DG(22:4n6/0:0/20:5n3)
Link: http://www.hmdb.ca/metabolites/HMDB56356
